resistance to chemicals: increased (butan-1-ol)
Saccharomyces cerevisiae S288C, Saccharomyces Genome Database phenotype annotations

Parent terms: is a resistance to chemicals: increased

Genes whose perturbation gives this phenotype (1):
- UCC1 (Ucc1p): overexpression, classical genetics, increased tolerance, based on increased specific growth rate and biomass yield; able to grow to conc PMID:23552365; overexpression, classical genetics, W303-1a pdr5::HPH PMID:25982115
